# embryonic neurocranium morphogenesis

Organism: Homo sapiens
Source: Gene Ontology annotations
Aspect: biological process
Evidence codes: IEA electronic annotation; IMP mutant phenotype; ISS sequence or structural similarity

The process in which the anatomical structures of the neurocranium are generated and organized during the embryonic phase. The neurocranium is the portion of the vertebrate skull surrounding the brain.

Genes annotated directly (3):
- HOXA1 (homeobox A1): involved in, IMP PMID:16155570
- MTHFD1 (methylenetetrahydrofolate dehydrogenase, cyclohydrolase and formyltetrahydrofolate synthetase 1): involved in, ISS
- MTHFD1L (methylenetetrahydrofolate dehydrogenase (NADP+ dependent) 1 like): involved in, ISS; IEA

Identifier: GO:0048702
Synonyms: embryonic braincase morphogenesis; embryonic chondrocranium morphogenesis
Parent terms: is a embryonic morphogenesis; part of embryonic cranial skeleton morphogenesis
